CADO-ES1
Homo sapiens, Enrichr library DepMap WG CRISPR Screens Broad CellLines 2019

Set type: genes whose CRISPR knockout reduces the fitness of a cancer cell line
Resource: https://depmap.org/

Genes (317):
ACHE, ACOX3, ACSL3, ACTL7B, ADNP, ADPRH, ADSS2, AMBRA1, ANKRD11, AP4S1, ARHGEF7, ARID3A, ARMC5, ARMC6, ART1, ATP1B3, ATP5PO, BCAN, BCCIP, BIRC6, BLTP3A, BOLA1, BRMS1, C12orf56, C19orf25,
CAND1, CBLN1, CCDC137, CD2BP2, CD82, CDH26, CDK12, CDK4, CEP135, CEP55, CFD, CIMIP5, CIT, CITED2, CLK2, CLPB, COA6, COL7A1, COQ7, COX11, COX14, COX16, COX18, COX4I1, COX6A1,
COXFA4, CRAMP1, CSNK2A3, CTAGE9, CTU1, CWC25, CXCL13, CYP4F2, D2HGDH, DACT3, DARS2, DCAF4, DDN, DDX28, DISP1, DNAJC19, DPPA3, DPPA5, EAF2, EEF1E1, EGLN2, EHBP1L1, EML6, EP300, ERC1,
ERMN, EXOC2, EXT1, FBXO2, FBXO32, FBXW12, FCGR1BP, FITM1, FKBP4, FLNB, FOLH1, FOXC2, GAB4, GALNT2, GALT, GATAD2A, GCSAML, GDAP1, GDF1, GIMAP1, GJD3, GNPTG, GOLGB1, GPR137, GPR137C,
GPR87, GRHL2, GTPBP10, H1-7, H2AC14, H2AC18, H2BC12, H2BC15, HDAC1, HERC2, HIF1AN, HIGD2A, HLX, HNRNPH3, HOXD13, HTRA2, IFNLR1, IL22RA1, IMPDH1, IRGC, JUNB, KCND3, KIF18B, KIF20A, KIF2C,
KLF5, KLHDC8A, KMT5A, KRT16, KRTAP15-1, KRTAP5-9, KRTAP6-2, KRTDAP, LCMT1, LCN6, LGALS9B, LIAS, LIG3, LINC02875, LIX1, LPCAT3, LSM14A, LTBP3, LYZL4, MAFF, MAP3K5, MAP4K2, MCIDAS, MDM2, MED25,
METTL23, MICOS13, MINDY2, MRM2, MRPL1, MRPL22, MRPL23, MRPL24, MRPL46, MRPL47, MRPL48, MRPS15, MRPS18C, MSL1, MTERF4, MTG1, MTRF1L, MTRR, MVP, NAA16, NDUFA10, NDUFAF7, NDUFB2, NDUFB3, NDUFB9,
NDUFS3, NDUFS8, NDUFV2, NFYA, NIPBL, NPHS2, NPL, NR6A1, OBP2A, OGDH, OGFR, OPA1, OR10C1, OR10H2, OR2V1, OR4A5, OR51F1, OR7G2, OVOL2, P2RX7, PARN, PCDHA12, PCM1, PDCD1, PDCD6IP,
PDE12, PDHA2, PEF1, PEX1, PGPEP1, PHC1, PIGP, PIGY, PIP5K1A, PMM2, POLG, POLL, POLQ, PPHLN1, PPP1R14B, PRAMEF17, PRCP, PRMT2IP, PRODH2, PRSS12, PRX, PSAT1, PTCD1, PTPRG, PTPRU,
PTRH2, RAB10, RAC3, RAD1, RALYL, RANBP3, RAP2A, RASA4, RER1, REXO2, RFC1, RFLNA, RHOA, RIOX2, RITA1, RNF103, RPS10, RPUSD3, RPUSD4, RRAGA, RSU1, SACK1E, SAMD12, SAMD4A, SAP130,
SCO1, SIRT7, SIVA1, SLBP, SLC20A2, SLC25A4, SLC30A9, SLC38A12, SLC39A10, SLC4A5, SLC9A3, SLX9, SMARCA4, SMURF1, SNRPA, SPDYE1, STAMBP, STK3, SYT15, TAF6L, TANGO2, TAPT1, TBC1D16, TEFM, TFB1M,
TGFA, TMED10, TMED9, TMEM127, TNNT1, TPM4, TREML2, TRIM28, TRIM46, TRIM49C, TRIM8, TRIT1, TRMT10C, TRUB2, TSSK4, TUBA1A, UBE2O, UBE2S, UBE2Z, UBIAD1, UGT1A7, UPF3A, USP19, VCPIP1, VPS39,
VPS54, VPS72, WDR54, WDR86, WRAP53, XRCC1, XTBD1, YIPF2, YJEFN3, ZBED11, ZBTB12, ZC3H10, ZEB2, ZFP36L1, ZFTRAF1, ZGPAT, ZNF335
